Disease: mosaic variegated aneuploidy syndrome
Species: Danio rerio
Database: Alliance of Genome Resources disease annotations
Description: A syndrome that is characterized by cell mosaicism where at least one-quarter of cells have an abnormal number of chromosomes.
Identifier: DOID:0080688
Synonyms: mosaic variegated aneuplody microcephaly syndrome; mosaic variegated aneuploidy syndromes; Warburton-Anyane-Yeboa Syndrome
Parent terms: is a chromosomal disease; is a intellectual disability; is a microcephaly; is a syndrome
Child terms with annotated genes: mosaic variegated aneuploidy syndrome 4 (1); mosaic variegated aneuploidy syndrome 7 with inflammation and tumor predisposition (1); mosaic variegated aneuploidy syndrome 1 (2); mosaic variegated aneuploidy syndrome 2 (1); mosaic variegated aneuploidy syndrome 3 (1)
Evidence codes: IEA electronic annotation

Associated genes (2):
- slf2 (SMC5/6 complex localization factor 2): implicated via orthology, IEA based on SLF2 (Hsa)
- smc5 (structural maintenance of chromosomes 5): implicated via orthology, IEA based on SMC5 (Hsa)

Further genes annotated to more specific terms (6):
bub1bb trip13 mad1l1 bub1ba cenatac cep57
